# positive regulation of flagellated sperm motility (GO:1902093)

Organism: Homo sapiens
Source: miEAA, GO Annotations indirect mature

microRNAs (148):
hsa-miR-4270 hsa-miR-657 hsa-miR-3925-5p hsa-miR-3175 hsa-miR-4795-3p hsa-miR-4448 hsa-miR-190b-5p hsa-miR-4528 hsa-miR-5011-5p hsa-miR-4711-3p hsa-miR-4728-5p hsa-miR-4722-3p hsa-miR-149-3p hsa-miR-582-5p hsa-miR-576-3p hsa-miR-4441 hsa-miR-6804-5p hsa-miR-1245b-3p hsa-miR-6743-5p hsa-miR-190a-3p hsa-miR-6510-5p hsa-miR-6799-5p hsa-miR-6778-5p hsa-miR-5683 hsa-miR-511-3p
hsa-miR-32-5p hsa-miR-3125 hsa-miR-483-3p hsa-miR-3665 hsa-miR-25-3p hsa-miR-200a-3p hsa-miR-6757-3p hsa-miR-675-3p hsa-miR-6780a-5p hsa-miR-570-3p hsa-miR-3149 hsa-miR-6727-3p hsa-miR-6731-5p hsa-miR-6875-5p hsa-miR-335-3p hsa-miR-3619-5p hsa-miR-190a-5p hsa-miR-130b-5p hsa-miR-5589-3p hsa-miR-578 hsa-miR-6873-5p hsa-miR-6883-5p hsa-miR-1277-5p hsa-miR-483-5p hsa-miR-4739
hsa-miR-4504 hsa-miR-92b-3p hsa-miR-6895-3p hsa-miR-574-5p hsa-miR-526b-5p hsa-miR-542-3p hsa-miR-6859-5p hsa-miR-593-3p hsa-miR-3916 hsa-miR-7106-5p hsa-miR-4530 hsa-miR-8085 hsa-miR-486-3p hsa-miR-6742-3p hsa-miR-4302 hsa-miR-541-5p hsa-miR-363-3p hsa-miR-1976 hsa-miR-3907 hsa-miR-6785-5p hsa-miR-3689b-3p hsa-miR-661 hsa-miR-1227-3p hsa-miR-3148 hsa-miR-3688-3p
hsa-miR-6734-5p hsa-miR-1233-5p hsa-miR-1207-5p hsa-miR-6772-3p hsa-miR-3944-5p hsa-miR-143-5p hsa-miR-6754-5p hsa-miR-3934-3p hsa-miR-1914-3p hsa-miR-214-3p hsa-miR-3689c hsa-miR-4698 hsa-miR-499b-3p hsa-miR-5190 hsa-miR-92a-3p hsa-miR-6733-3p hsa-miR-6721-5p hsa-miR-6844 hsa-miR-335-5p hsa-miR-4763-3p hsa-miR-7703 hsa-miR-4330 hsa-miR-141-3p hsa-miR-3184-5p hsa-miR-8076
hsa-miR-4756-5p hsa-miR-4753-3p hsa-miR-3689a-3p hsa-miR-6818-3p hsa-miR-4293 hsa-miR-499a-3p hsa-miR-3116 hsa-miR-367-3p hsa-miR-1321 hsa-miR-3662 hsa-miR-30d-3p hsa-miR-4697-3p hsa-miR-6779-5p hsa-miR-7845-5p hsa-miR-6124 hsa-miR-6738-5p hsa-miR-30a-3p hsa-miR-4276 hsa-miR-3924 hsa-miR-5194 hsa-miR-297 hsa-miR-4793-3p hsa-miR-30b-3p hsa-miR-7112-5p hsa-miR-1252-3p
hsa-miR-934 hsa-miR-567 hsa-miR-5007-3p hsa-miR-3618 hsa-miR-139-5p hsa-miR-4688 hsa-miR-30e-3p hsa-miR-761 hsa-miR-1283 hsa-miR-3126-5p hsa-miR-6867-5p hsa-miR-6801-5p hsa-miR-6823-5p hsa-miR-423-5p hsa-let-7b-5p hsa-miR-6747-3p hsa-miR-615-3p hsa-miR-634 hsa-miR-2467-3p hsa-miR-4268 hsa-miR-1178-5p hsa-miR-4252 hsa-miR-1273h-5p
